Organism: Homo sapiens
Source: DGIdb

Targets (26):
- MAP3K1 (mitogen-activated protein kinase kinase kinase 1): PharmGKB
- CSF2 (colony stimulating factor 2): NCI
- HLA-B (major histocompatibility complex, class I, B): PharmGKB
- PSORS1C1 (psoriasis susceptibility 1 candidate 1): PharmGKB
- NFKB1 (nuclear factor kappa B subunit 1): PharmGKB
- GHRL (ghrelin and obestatin prepropeptide): NCI
- TLR9 (toll like receptor 9): PharmGKB
- CERS6 (ceramide synthase 6): PharmGKB
- NFATC2 (nuclear factor of activated T cells 2): PharmGKB
- ATP5F1E (ATP synthase F1 subunit epsilon): PharmGKB
- SLCO1C1 (solute carrier organic anion transporter family member 1C1): PharmGKB
- NFKBIA (NFKB inhibitor alpha): PharmGKB
- IL10 (interleukin 10): PharmGKB
- FCGR2B (Fc gamma receptor IIb): PharmGKB
- CD84 (CD84 molecule): PharmGKB
- TNFRSF1B (TNF receptor superfamily member 1B): PharmGKB
- HLA-E (major histocompatibility complex, class I, E): PharmGKB
- PTTG1 (PTTG1 regulator of sister chromatid separation, securin): PharmGKB
- ZNF816 (zinc finger protein 816): PharmGKB
- GBP6 (guanylate binding protein family member 6): PharmGKB
- ALPL (alkaline phosphatase, biomineralization associated): PharmGKB
- HLA-DRB1 (major histocompatibility complex, class II, DR beta 1): PharmGKB
- IL6 (interleukin 6): PharmGKB
- TNF (tumor necrosis factor): inhibitor; ChEMBL, TEND, TTD, TdgClinicalTrial
- EYA4 (EYA transcriptional coactivator and phosphatase 4): PharmGKB
- KLRD1 (killer cell lectin like receptor D1): PharmGKB

Compound: ETANERCEPT-SZZS
